Organism: Homo sapiens
Source: GenCC gene-disease validity submissions

Genes (8):
- CHMP4B (charged multivesicular body protein 4B): supportive (autosomal dominant, Orphanet) PMID:17701905
- CRYAB (crystallin alpha B): supportive (autosomal dominant, Orphanet) PMID:16877416 PMID:25195561
- CRYBA1 (crystallin beta A1): supportive (autosomal dominant, Orphanet) PMID:20142846
- EPHA2 (EPH receptor A2): supportive (autosomal dominant, Orphanet) PMID:19306328 PMID:23447127
- GJA3 (gap junction protein alpha 3): supportive (autosomal dominant, Orphanet) PMID:21031021
- MIP (major intrinsic protein of lens fiber): supportive (autosomal dominant, Orphanet) PMID:25803033
- PANK4 (pantothenate kinase 4 (inactive)): supportive (autosomal dominant, Orphanet) PMID:30585370
- PITX3 (paired like homeodomain 3): supportive (autosomal dominant, Orphanet) PMID:16636655 PMID:21633712

Disease: early-onset posterior polar cataract
Identifier: MONDO:0020378
